peptide transport
Homo sapiens, Harmonizome dataset GO Biological Process Annotations 2025

The directed movement of peptides, compounds of two or more amino acids where the alpha carboxyl group of one is bound to the alpha amino group of another, into, out of or within a cell, or between cells, by means of some agent such as a transporter or pore. (Gene Ontology, GO_0015833)

Link: http://amigo.geneontology.org/amigo/term/GO:0015833
Set type: biological process
Association: gene-biological process associations from curated gene annotations
Measurement: association by literature curation

Genes (8):
ABCB9, CD209, CDH17, CLEC4M, DISP1, MFSD1, SEC14L2, SEC14L3
